Gene list: GOMF_MEMBRANE_PROTEIN_DISLOCASE_ACTIVITY
Species: Mus musculus
Database: MSigDB 2026.2.Mm, GO molecular function
Description: membrane protein dislocase activity
Exact source: GO:0140567

Members (6):
Afg3l2, Pex6, Pex1, Atp13a1, Afg3l1, Atad1
